Gene list: mitochondrial respiratory chain complex iii
Species: Homo sapiens
Database: Harmonizome dataset COMPARTMENTS Text-mining Protein Localization Evidence Scores
Description: A protein complex located in the mitochondrial inner membrane that forms part of the mitochondrial respiratory chain. Contains about 10 polypeptide subunits including four redox centers: cytochrome b/b6, cytochrome c1 and an 2Fe-2S cluster. Catalyzes the oxidation of ubiquinol by oxidized cytochrome c1. (Gene Ontology, GO_0005750)
Set type: cellular component
Association: protein-cellular component associations from automated text-mining of biomedical literature
Measurement: association by text-mining

Genes (53):
- UQCRFS1 (ubiquinol-cytochrome c reductase, Rieske iron-sulfur polypeptide 1)
- UQCRB (ubiquinol-cytochrome c reductase binding protein)
- UQCRQ (ubiquinol-cytochrome c reductase complex III subunit VII)
- UQCR10 (ubiquinol-cytochrome c reductase, complex III subunit X)
- TTC19 (tetratricopeptide repeat domain 19)
- LYRM7 (LYR motif containing 7)
- BCS1L (BCS1 ubiquinol-cytochrome c reductase complex chaperone)
- UQCRC2 (ubiquinol-cytochrome c reductase core protein 2)
- CYC1 (cytochrome c1)
- UQCRC1 (ubiquinol-cytochrome c reductase core protein 1)
- HIF1A (hypoxia inducible factor 1 subunit alpha)
- DHODH (dihydroorotate dehydrogenase (quinone))
- MIR210 (microRNA 210)
- MRPL40 (mitochondrial ribosomal protein L40)
- ZDHHC8 (zDHHC palmitoyltransferase 8)
- CAT (catalase)
- CEBPZ (CCAAT enhancer binding protein zeta)
- HESX1 (HESX homeobox 1)
- STOML2 (stomatin like 2)
- MIPEP (mitochondrial intermediate peptidase)
- FES (FES proto-oncogene, tyrosine kinase)
- NOC2L (NOC2 like nucleolar associated transcriptional repressor)
- IGLL5 (immunoglobulin lambda like polypeptide 5)
- SLC25A1 (solute carrier family 25 member 1)
- SDHB (succinate dehydrogenase complex iron sulfur subunit B)
- SOD2 (superoxide dismutase 2)
- JDP2 (Jun dimerization protein 2)
- NDUFA5 (NADH:ubiquinone oxidoreductase subunit A5)
- MTSS1 (MTSS I-BAR domain containing 1)
- FCF1 (FCF1 rRNA-processing protein)
- CDSN (corneodesmosin)
- CPLX1 (complexin 1)
- ATP5IF1 (ATP synthase inhibitory factor subunit 1)
- ISCU (iron-sulfur cluster assembly enzyme)
- CRYZ (crystallin zeta)
- TFAM (transcription factor A, mitochondrial)
- RGMA (repulsive guidance molecule BMP co-receptor a)
- NDUFS4 (NADH:ubiquinone oxidoreductase subunit S4)
- REV1 (REV1 DNA directed polymerase)
- REV3L (REV3 like, DNA directed polymerase zeta catalytic subunit)
- GLDC (glycine decarboxylase)
- MAP2K3 (mitogen-activated protein kinase kinase 3)
- SDHA (succinate dehydrogenase complex flavoprotein subunit A)
- SDHC (succinate dehydrogenase complex subunit C)
- TRPA1 (transient receptor potential cation channel subfamily A member 1)
- PRODH (proline dehydrogenase 1)
- VEGFA (vascular endothelial growth factor A)
- TXNRD2 (thioredoxin reductase 2)
- SDHD (succinate dehydrogenase complex subunit D)
- P2RX2 (purinergic receptor P2X 2)
- CELSR3 (cadherin EGF LAG seven-pass G-type receptor 3)
- SLC2A1 (solute carrier family 2 member 1)
- SLC6A7 (solute carrier family 6 member 7)
